# Hypersomnolence

Organism: Homo sapiens
Source: DisGeNET, all sources
Class: Mental or Behavioral Dysfunction

Score below 0.1, mostly text-mined (7):
- HCRT (hypocretin neuropeptide precursor)
- PSG5 (pregnancy specific beta-1-glycoprotein 5)
- ABAT (4-aminobutyrate aminotransferase)
- CLOCK (clock circadian regulator)
- CARTPT (CART prepropeptide)
- RLS1 (Restless legs syndrome, susceptibility to)
- NDUFS7 (NADH:ubiquinone oxidoreductase core subunit S7)

UMLS: C0751229
